Organism: Nakaseomyces glabratus CBS 138
Source: Gene Ontology annotations
Aspect: biological process
Evidence codes: IMP mutant phenotype

Genes annotated directly (4):
- HLP: acts upstream of or within, IMP PMID:24987864
- HMX1 (Hmx1p): acts upstream of or within, IMP PMID:24987864
- MSS11 (Mss11p): acts upstream of or within, IMP PMID:38239503
- SSR1: acts upstream of or within, IMP PMID:24987864

Further genes annotated to more specific terms (1):
- ABF1 (DNA-binding protein ABF1)

GO term: adhesion of symbiont to host cell
The attachment of a symbiont to a host cell via adhesion molecules, general stickiness etc., either directly or indirectly.
Identifier: GO:0044650
Parent terms: is a adhesion of symbiont to host
Child terms with annotated genes: adhesion of symbiont to host epithelial cell (1)
